# ICD10:E83

Organism: Homo sapiens
Source: DISEASES (Jensen lab), knowledge channel; confidence from 1 to 5

Genes annotated directly: confidence 5, MedlinePlus (18):
- CASR (calcium sensing receptor)
- GNA11 (G protein subunit alpha 11)
- MOCS2 (molybdenum cofactor synthesis 2)
- ATP7A (ATPase copper transporting alpha)
- SLC40A1 (solute carrier family 40 member 1)
- MOCS1 (molybdenum cofactor synthesis 1)
- SLC39A14 (solute carrier family 39 member 14)
- TFR2 (transferrin receptor 2)
- ATP7B (ATPase copper transporting beta)
- TRPM6 (transient receptor potential cation channel subfamily M member 6)
- SLC30A10 (solute carrier family 30 member 10)
- PRNP (prion protein (Kanno blood group))
- HFE (homeostatic iron regulator)
- GPHN (gephyrin)
- HAMP (hepcidin antimicrobial peptide)
- SCN4A (sodium voltage-gated channel alpha subunit 4)
- HJV (hemojuvelin BMP co-receptor)
- CACNA1S (calcium voltage-gated channel subunit alpha1 S)
